GO term: gluconate 2-dehydrogenase (NADP+) activity
Species: Escherichia coli K-12
Database: Gene Ontology annotations
Description: Catalysis of the reaction: D-gluconate + NADP+ = 2-dehydro-D-gluconate + NADPH + H+.
Identifier: GO:0008873
Parent terms: is a oxidoreductase activity, acting on the CH-OH group of donors, NAD or NADP as acceptor
Aspect: molecular function
Evidence codes: IDA direct assay; IEA electronic annotation

Genes annotated directly (1):
- ghrB (glyoxylate reductase): enables, IDA PMID:9811658; IEA
